microRNA set: RLIM
Species: Homo sapiens
Database: miEAA, NPInter mature

microRNAs (6):
hsa-miR-100-5p, hsa-miR-96-3p, hsa-miR-1271-5p, hsa-miR-15b-5p, hsa-miR-186-3p, hsa-miR-562
